Organism: Homo sapiens
Source: Gene Ontology annotations
Aspect: molecular function
Evidence codes: IDA direct assay; IEA electronic annotation; NAS non-traceable author statement

Genes annotated directly (5):
- ANKLE1 (ankyrin repeat and LEM domain containing 1): enables, IDA PMID:36825683
- BIRC5 (baculoviral IAP repeat containing 5): enables, NAS PMID:10949039
- MYT1L (myelin transcription factor 1 like): enables, IEA
- NUDT16 (nudix hydrolase 16): enables, IDA PMID:17567574
- PML (PML nuclear body scaffold): enables, IDA PMID:7729428

GO term: cobalt ion binding
Binding to a cobalt ion (Co2+).
Identifier: GO:0050897
Synonyms: Co ion binding; cobalt binding
Parent terms: is a transition metal ion binding
